LIN7C
Homo sapiens, miEAA, miRTarBase mature

microRNAs (55):
- hsa-miR-30d-5p
- hsa-miR-3929
- hsa-miR-7162-3p
- hsa-miR-6134
- hsa-miR-3908
- hsa-miR-6828-5p
- hsa-miR-127-5p
- hsa-miR-103a-3p
- hsa-miR-101-3p
- hsa-miR-484
- hsa-miR-21-5p
- hsa-miR-7160-5p
- hsa-miR-30b-5p
- hsa-miR-665
- hsa-miR-34a-3p
- hsa-miR-551b-5p
- hsa-miR-1252-3p
- hsa-miR-30c-5p
- hsa-miR-3619-5p
- hsa-miR-6079
- hsa-miR-374a-5p
- hsa-miR-3646
- hsa-miR-5003-3p
- hsa-miR-214-3p
- hsa-miR-761
- hsa-miR-548av-5p
- hsa-miR-543
- hsa-miR-671-5p
- hsa-miR-8054
- hsa-miR-3617-3p
- hsa-miR-646
- hsa-miR-32-5p
- hsa-miR-3185
- hsa-miR-107
- hsa-miR-922
- hsa-miR-4478
- hsa-miR-548k
- hsa-miR-3143
- hsa-miR-302c-5p
- hsa-miR-4698
- hsa-miR-4786-3p
- hsa-miR-3190-3p
- hsa-miR-5582-3p
- hsa-miR-421
- hsa-miR-30e-5p
- hsa-miR-22-3p
- hsa-miR-124-3p
- hsa-miR-155-5p
- hsa-miR-3155a
- hsa-miR-30a-5p
- hsa-miR-4291
- hsa-miR-1-3p
- hsa-miR-7854-3p
- hsa-miR-16-5p
- hsa-miR-3155b
